Lung-classical monocyte
Homo sapiens, Harmonizome dataset Tabula Sapiens Gene-Cell Associations

classical monocyte from lung associated with CL_0000860 (Tabula Sapiens)

Set type: cell type
Association: gene-cell type associations by differential expression of gene across cell types
Measurement: gene expression by RNA-seq

Genes (100):
TMEM170B, COTL1, SLC11A1, CD300E, TNFRSF1B, FGL2, NUP214, NAIP, STXBP2, MYO1G, SH3BGRL3, PYCARD, AP1S2, ZDHHC20, TNFSF13B, ADAP1, CARD16, CTSS, CCR2, GCA, MYD88, CASP1, CSGALNACT2, C5AR2, RIN3,
SLC43A2, AMPD2, EFHD2, MNDA, IRAK3, CPPED1, ARRB2, RNF144B, CHST15, FGR, AIF1, RASSF2, DPYD, GLIPR2, DMXL2, ADGRE2, AOAH, S100A4, ASGR1, ATG16L2, SLC16A6, THEMIS2, PLXNC1, EHBP1L1, RHOG,
GMFG, CLEC4E, UCP2, SH3BP2, SECTM1, CACNA2D4, PSTPIP1, NOD2, RNF166, UBXN11, FCN1, TCIRG1, PTPRE, MYO1F, CYBB, AGO4, NACC2, CATSPER1, RNASE6, SAP30, ZEB2, CLEC7A, ZNF467, ITGAM, ST8SIA4,
NAGA, C5AR1, CD300LB, NCF2, FPR1, PLB1, SULT1A1, CD1D, ZGLP1, LYN, MEGF9, ARPC5, EIF4E3, IRF5, SHKBP1, MPEG1, PRAM1, MAPKAPK3, TET3, MS4A6A, TIPE2, LRRC25, AGTPBP1, IL17RA, RAB31
